Set: PMC6056717 F1
Species: Homo sapiens
Database: Enrichr library PFOCR Pathways 2023
Study: PMC6056717
Set type: genes read from a pathway figure of a published paper
Resource: https://pfocr.wikipathways.org/

Genes (12):
COG5 COQ2 COQ3 COQ6 COQ7 FDX1 FDX2 FDXR KLHL27 PAH PDSS1 PDSS2
